Organism: Mus musculus
Source: Gene Ontology annotations
Aspect: biological process
Evidence codes: IEA electronic annotation; IMP mutant phenotype; ISO sequence orthology

Genes annotated directly (12):
- Rho (rhodopsin): acts upstream of or within, IMP PMID:32960171
- Cat (catalase): involved in, IEA
- Pde6c (phosphodiesterase 6C, cGMP specific, cone, alpha prime): acts upstream of or within, IMP PMID:25485757
- Gpsm2 (G-protein signalling modulator 2 (AGS3-like, C. elegans)): acts upstream of or within, IMP PMID:36787362
- mt-Nd3 (NADH dehydrogenase 3, mitochondrial): involved in, IEA
- Cntnap2 (contactin associated protein-like 2): involved in, IMP (part of grooming behavior; part of social behavior; part of circadian sleep/wake cycle; part of locomotor rhythm) PMID:32889171
- Ext1 (exostosin glycosyltransferase 1): acts upstream of or within, IMP (part of behavior) PMID:22411800
- Kcnc1 (potassium voltage gated channel, Shaw-related subfamily, member 1): involved in, IEA
- Frmpd1 (FERM and PDZ domain containing 1): acts upstream of or within, IMP PMID:36787362
- Gnat2 (G protein subunit alpha transducin 2): acts upstream of or within, IMP PMID:20844144; IMP PMID:24373883; IMP PMID:24396062; IMP PMID:24403163; 4 more | involved in, ISO; IEA
- Cnga3 (cyclic nucleotide gated channel alpha 3): acts upstream of or within, IMP PMID:25485757
- Gnat1 (G protein subunit alpha transducin 1): acts upstream of or within, IMP PMID:20844144; IMP PMID:24373883; IMP PMID:24396062; IMP PMID:30799247; 1 more | involved in, ISO; IEA

Further genes annotated to more specific terms (8):
- Slc24a4 (solute carrier family 24 (sodium/potassium/calcium exchanger), member 4)
- Scn11a (sodium channel, voltage-gated, type XI, alpha)
- Slc24a2 (solute carrier family 24 (sodium/potassium/calcium exchanger), member 2)
- Rgs9 (regulator of G-protein signaling 9)
- Prph2 (peripherin 2)
- Gnb5 (guanine nucleotide binding protein (G protein), beta 5)
- Akt2 (Akt serine/threonine kinase 2)
- Rdh13 (retinol dehydrogenase 13 (all-trans and 9-cis))

GO term: response to light intensity
Any process that results in a change in state or activity of a cell or an organism (in terms of movement, secretion, enzyme production, gene expression, etc.) as a result of a light intensity stimulus.
Identifier: GO:0009642
Parent terms: is a response to light stimulus
Child terms with annotated genes: response to high light intensity (5); response to low light intensity stimulus (1); response to absence of light (2); light adaption (3); cellular response to light intensity (5); background adaptation (2)
